GO term: negative regulation of tRNA processing
Species: Macaca mulatta
Database: Gene Ontology annotations
Description: Any process that stops, prevents, or reduces the frequency, rate or extent of tRNA processing.
Identifier: GO:2000236
Synonyms: negative regulation of tRNA maturation
Parent terms: is a negative regulation of gene expression; is a negative regulation of tRNA metabolic process; is a regulation of tRNA processing
Regulates: negatively regulates tRNA processing
Aspect: biological process
Evidence codes: IEA electronic annotation

Genes annotated directly (1):
- ANGEL2 (angel homolog 2): involved in, IEA
